Organism: Aspergillus nidulans FGSC A4
Source: Gene Ontology annotations
Aspect: biological process
Evidence codes: IBA biological aspect of ancestor; IEA electronic annotation

Genes annotated directly (3):
- ANIA_07440 (SHNi-TPR domain-containing protein): involved in, IBA
- ANIA_08236: involved in, IBA
- asf1 (protein asf1): involved in, IBA; IEA

Genes annotated directly: involved in, IEA (4):
ANIA_02491, ANIA_03785, ANIA_10635, pob3

GO term: DNA replication-dependent chromatin assembly
The formation of nucleosomes on newly synthesized DNA, coupled to strand elongation.
Identifier: GO:0006335
Parent terms: is a chromatin organization
